# superficial stratum of r2BI

Organism: Mus musculus (genes given as human orthologs)
Source: Harmonizome dataset Allen Brain Atlas Adult Mouse Brain Tissue Gene Expression Profiles
Set type: tissue
Association: gene-tissue associations by differential expression of gene across tissues
Measurement: gene expression by in situ hybridization

High expression (1644):
SYNJ1, SDCBP, NDC1, TTC3, KATNBL1, ITSN1, ZNF770, FTO, NOS2, GTPBP10, AAMP, KRT14, DET1, ATP5F1D, DMAP1, NUDCD1, OSBPL5, IL23A, ZHX1, GFPT2, RBM12, ACSS2, ARRDC5, GTF2A2, NOX4,
LENG1, DNAJC8, POLE3, RAB8A, KLHDC3, WDFY3, NDUFB4, DHRS1, SYT15, NEUROG3, STIM1, SUV39H2, BPIFB6, MRPL21, MFSD2A, DNAAF11, SPTAN1, BMAL2, GPX4, CARHSP1, KYAT1, HMG20B, TRIM50, NKAIN4, MTRR,
SSC4D, EMC6, CRX, YPEL3, RAB5B, AMACR, ARHGEF10L, DNAJC24, KASH5, SLC45A1, VAV1, LTAP1, CFAP68, FGFR1, SPINDOC, SLC16A1, SOWAHB, DBT, TOR1AIP2, PHF23, NUP42, MAGT1, PRICKLE3, FKBP11, YTHDF2,
RETSAT, ESCO2, TCIRG1, IK, FGD6, SCP2, ELMO1, GLYR1, FBXL4, ARSK, TNFSF14, DYNC1H1, MYH3, PEX16, DTNB, NTMT1, RTN2, LETMD1, TXNDC16, PDHB, ABCC12, ISYNA1, SPTLC1, TAS1R1, CDKAL1,
NIPSNAP3A, COX4I1, TRIM68, DEPTOR, MRPL20, RBM17, WFDC8, UNKL, DRG1, CNTNAP1, ZMAT2, AIF1L, TMEM184B, ODAM, WDR46, TMED9, B3GNT8, CRTAC1, DOK7, AVPR2, ILRUN, GRHL2, RAB7B, ANGPT2, PAICS,
CD74, SEMA4B, MDK, FEZ2, VWA1, CCDC106, SLC28A2, SNPH, PLA2G15, PARVG, NFU1, LRFN3, SLC27A4, RRP12, KIF5A, PPIH, C19orf81, AHNAK, OMA1, N4BP2L2, MSLN, SLAMF7, SPP1, NUDT1, PRAM1,
CYP4F8, PRSS23, CCL22, COTL1, DCDC2, PHLDA2, TSLIG3C, ARF6, NRG4, D2HGDH, SCARB2, ITGB5, CD247, ADH7, ARRDC1, NEK5, ITIH5, BCS1L, ARHGAP23, RIDA, CLK3, RPS13, RNF213, DNAJB8, ALG9,
RNF40, RAB5A, GYS1, POU5F1, RUFY2, SLC16A3, NFYC, IARS2, FAM89B, MACROD1, GALK1, DUSP19, FAM199X, STYXL1, TALDO1, TRIM39, PTGES3, RBBP8, XRCC4, MARVELD2, S100A14, LIPM, UBE2G2, ZMAT5, VWF,
GPT, BEND5, MYLK, LSM4, TMEM80, TOB2, CAMSAP3, POU2AF2, MRPS22, KEL, CDC73, TRNP1, HTR3B, COX5A, CD209, EMILIN2, PHF14, HAUS8, SEC31A, TAP1, PAPSS1, BCL2L10, RHOG, BLMH, CYP2E1,
ZPR1, ECT2, NLRP5, SSR2, LMO4, PLXNA2, MMP9, PRPF8, EMP2, P2RY10, MAGEA11, TARS1, HINT3, MNS1, EIF2B4, ORC1, GJA3, CELA1, UPK3B, KLHL24, STX6, PICALM, BCO1, AZI2, BPGM,
SLC26A11, CDC42EP1, QPCT, C2, PLEKHO2, FZR1, ABHD4, ANTXR2, SIPA1L2, INTS1, RARS1, TTLL12, TXNRD2, HHAT, RABEPK, LDLRAP1, HIF3A, SUCLG1, ZNF263, XIRP2, METTL21A, MRPS21, HLA-A, CDK2AP1, PLIN4,
TNN, EBP, DDIT4L, TMEM125, CSRNP1, SGK2, NHSL1, MAPKAP1, KRT25, PMS1, ELOF1, FSTL1, SNX20, GRHPR, MPST, ST6GALNAC4, GPX5, CDH23, ITPRIPL1, GNGT2, LUC7L, LOXL2, LSM2, EXOSC7, LDLRAD3,
G3BP1, PARP12, NHP2, RFK, JADE1, ENPEP, ACTC1, MEPCE, MAB21L3, SAYSD1, PGLYRP2, PDZK1, ZBTB25, TUFT1, MZT2A, STK40, CPXM2, CXCL16, NUDT21, RASSF2, CFDP1, CD47, MRPS35, UXT, CDKL4,
FNBP4, AIMP1, NOTCH3, MPV17L2, PPP1R9B, CUL4A, SLC4A1, IRX3, TTYH2, C2orf76, HOXC10, TXNL4A, ACTG2, ATG7, POPDC2, PRR5, PCNP, SLC22A6, NDUFB3, SDSL, TMCC2, DPY19L2, TASP1, TNFRSF17, PAQR8,
MARF1, WNK1, FANK1, CNGA2, SURF2, CCL21, BET1, RBMX2, HOXA5, ARHGEF18, FGF9, ACOXL, DHRS3, FBXO31, OCEL1, LAMA1, CCRL2, AKAP10, CAV1, ACRBP, ABCA12, KIF2C, GGT1, MRGPRX1, PAFAH2,
IL20RA, HYCC1, GTF2F2, RIOK2, GK2, ARG1, ZNF2, DES, HEMK2, FIBIN, FA2H, FBXO44, TMEM38B, TMEM143, CDC20, RAD51, SHROOM1, DCAF17, ZWILCH, PSMG2, GRIN2D, PIGN, UGT2B28, GNGT1, FTCD,
PRMT6, FHL5, SDC3, PDGFB, INTS9, FASTKD5, CANT1, SYNJ2, SLC47A1, FARS2, COL5A2, ZBTB11, FAABTP, CCDC93, TMEM53, OPA1, RNMT, CRISPLD2, MPLKIP, BRMS1L, RAB6B, GNB1L, C1QTNF2, FTSJ1, LRRC14B,
LRRD1, RSBN1L, KCNC4, TMEM71, LOC100129520, COL12A1, SYTL4, FASLG, DUSP11, GFI1, SLC17A2, CYP1B1, AZGP1, MYH10, NUAK1, PNPLA2, GLCCI1, EPPIN-WFDC6, ANKRD11, BMP15, RPL35A, FOXRED2, APBA3, DCPH1, ZBTB1,
TMEM219, GTF2E2, BRWD3, AGFG2, SLC15A2, PFN4, FOXS1, CD81, CCNB1, TMCC3, MMP11, ZFP91, EAF2, MORN5, AARSD1, ASPN, PPEF1, SNU13, RANBP17, LDOC1, CD200R1, HSPG2, PROKR2, KATNIP, PELO,
MYL9, AKR1B10, ZC3H11D, NADSYN1, ANKRD24, RNF139, MPPE1, SERPINB1, MATN1, SLC44A4, GCLC, YTHDF3, MAP3K4, ADAM9, RBPMS2, PLEKHF1, MCM8, FLT4, PDC, PRMT7, NANP, TRRAP, SSTR1, RNASE4, MAP7D2,
SLC25A23, MRPL39, POLD2, IKBIP, C5orf46, EMP3, CFAP221, FANCC, PLCZ1, PAPLN, ADAT2, HDDC3, SFT2D2, CSRP3, ELL, C19orf53, CPT1B, RCBTB2, TPRG1L, UPK1B, SPEF1, HNRNPF, FBLIM1, ERCC4, CADPS,
CCS, CPLX4, ACSM3, SLCO1A2, ART4, MTMR10, NARS1, TBC1D10B, GPR55, PRMT2IP, EEA1, CFH, TXN2, INO80, VWA5B2, FOXF1, OR51E1, NUBP1, SEPHS1, ENAM, SASS6, TMEM63A, CASKIN2, BACC1, LY6E,
PLD2, PDZK1IP1, SUN3, AP3S1, ACTA1, ZNF446, H3C15, MTHFD2, P2RY12, NAB1, COMMD3-BMI1, CBR1, LMBR1L, SORCS3, TNFRSF11B, MAPK8IP2, LEFTY1, GINS4, IAPP, CISD2, MYO1C, ITGB4, CDK14, KAT2B, PAF1,
EGLN2, SSH2, P2RY13, ALS2CL, TADA2A, BCKDK, DUOXA1, MAN2A1, PHLDA1, WWC1, ATAD2, NFKB2, ARHGAP17, PHKB, ARHGAP22, RBM48, FANCB, MRPL12, PELI3, UTRN, EGFL8, XPNPEP1, SPTY2D1, SBF1, EFR3A,
TRMT6, C2CD4A, GTPBP2, UBE2F, MRPS5, PAK2, HACL1, GCGR, SDC4, TRIP4, METAP1D, DHDH, CDO1, DMTF1, RFC3, GLTP, LDHC, RDH14, CSHL1, ACCS, TBPL1, RAF1, NPR3, TMEM25, PRR14L,
SLC7A5, SNED1, TIGD3, SIAH3, C5orf47, PACRGL, BFSP1, NKAIN1, CSNK1E, RGL2, CWC15, SLC34A1, TMEM253, ACOT4, ASGR2, PUM3, UGT1A3, ADAMTS2, HSD17B13, NPC1L1, SERPING1, DENND1C, POU2AF1, TMEM116, HORMAD1,
TOP3B, SFTPA1, FAM76A, UNC119, MEP1A, LTB4R, TGM1, PIGQ, MED27, COL9A1, OAS1, MRPL17, SYNGR2, PLA2G4B, THEM5, DTYMK, GTF2H1, HLA-DQA1, TBC1D23, ZNF22, TLCD4, SBNO2, KY, GFAP, ST7,
TMA16, GBP4, GPN3, WSCD1, ARHGEF2, ANKRD61, THBD, DNAAF5, TICRR, NLRX1, RTL1, HCK, LSM12, IDS, SPAG1, HOOK3, CPVL, OSBPL2, KMT5C, DYDC1, SPATA16, HEPACAM2, CFAP418, CMTM5, NMRK1,
PFDN2, ANKRD49, RPAP2, MBD1, FAM171A2, KCNJ8, BICRA, ASF1B, PLPP4, PIGF, YIPF4, EZH1, KDF1, PACS2, EIF4E2, FBXO32, GPR143, ITPKC, DDT, ADHFE1, CXCL12, MAN2C1, ANXA11, CHAD, SELL,
CAB39, STXBP5L, BANK1, ZNF627, GSDME, MBNL3, ORMDL3, NAT1, NRAP, BCL6, HOXD9, CDCP2, ADAM11, STK11IP, ZNF106, FXYD5, ADAP1, ADAMTSL5, C19orf25, TMEM39B, PTTG1, BMP5, SLC38A7, OR10P1, MIEN1,
MORN2, GFI1B, FASTKD4, APEX2, MRPS18B, FAM228A, RPS6KA6, VANGL2, SYCN, TREX1, MEDAG, ACTN4, DAAM1, CAPZA3, FBXO2, GJB6, ADH1C, IL17RD, JAK2, NUTF2, PNPO, OSR1, GATA2, GPR75, TSG101,
TSHZ1, GLP1R, CD248, SLC7A6OS, TNRC6A, KDM2B, SERPIND1, CEP63, RUSC1, MGAT1, TMEM267, DCP2, TWSG1, TJAP1, CMTM8, MED7, ERICH6B, UBE2A, TMUB1, SLC10A3, GGACT, ANO9, VAMP8, VARS1, ARHGAP4,
ARHGAP9, ZDHHC9, HAUS4, EFHD1, ZNF296, BTC, ARMCX2, COA8, MFN2, BSPRY, CRABP2, CBX3, QKI, CCN2, ANXA5, DUOXA2, NDRG1, GLS, ANLN, SCPEP1, IGFBP5, SMIM8, WDHD1, PAK1, ZC3H12A,
STK31, MFNG, PGLYRP1, DNASE1L3, BFAR, HECA, BCCIP, ACR, NDUFAF1, TUT4, CHD4, EXOSC3, GPRC5B, CCDC81, METRNL, ANXA1, SLC13A3, SLC25A24, MYOC, RPF2, TTC23L, NFE2L1, STEAP3, SLC19A1, ALDH1A2,
TLE1, PLEK2, NEFL, NAB2, METTL14, CDC27, TCF21, TAF6L, HSPB8, SOFU1, SMOC1, PINX1, DMRT3, LEO1, ALG14, CYP1A2, SV2B, SDR39U1, CNN1, TIMM10B, CRIPTO, PROP1, SIRT5, SYPL1, S100A16,
SLC2A8, CA3, CTNNAL1, TIMD4, HGD, UBE2M, MRI1, XXYLT1, NDUFB9, TANGO2, PUSL1, CREM, RAB39A, TEX55, DERA, SMS, GPN2, CIAO3, C3, TMEM161B, PPRC1, HAS1, ZFYVE19, PPP4C, C1orf174,
ARMCX1, HAGH, NMUR1, PRKAB1, GFRA4, FBP2, C1GALT1, ELOVL3, FAM178B, DSN1, MUS81, ZC2HC1C, GPR34, RIOK1, CCN5, CSNK2A1, DOK1, WWC2, PLAC1, PTK6, SLC4A2, FABP5, PRKCSH, CARNS1, NUDT9,
GLE1, RBM46, BORA, A4GNT, RALY, OR51I1, DMRT2, FERD3L, AKT1S1, COPE, TEK, TMC1, PRR5L, SLC22A8, ZCCHC24, UTS2R, C5AR2, ZNF707, SERPINA6, SLC45A3, CAVIN2, OR52H1, ZNF354A, BTN1A1, REEP6,
MPO, PPP1R14D, APOBEC3B, ZFP42, GPX7, GGN, KIAA1614, ASIC5, SEMA6D, CTHRC1, DRAM2, LAMA5, PIAS2, EPHX1, LARGE2, AP4B1, LRSAM1, ALMS1, CHIC2, ABCG2, RIPPLY3, CCN4, DCTN3, SLC4A9, PTDSS2,
TRPT1, LPCAT1, TRIB3, NDUFS1, EFEMP2, ANO1, MOSPD1, VSIG1, EIF3I, PROC, ACTB, ETFDH, MYL6, BCAN, MDFI, RUBCNL, FBXO8, NEU2, NCSTN, CHIA, ADAMTS7, ZBTB41, LRG1, CCL19, SHOC1,
ANGPT1, COPS5, HYAL1, ACO2, SLC44A5, TEX26, OTUD6B, NIM1K, UBL7, CRP, CPA1, AHCYL2, SHBG, MUSTN1, PDE1C, CYP3A5, STMN4, ITIH2, C1orf198, PTGR1, APOC4, MRPL58, PTGFR, SLC27A3, C8orf33,
MANBAL, SLC2A5, COL6A2, MON1B, GRK1, YIPF6, IDH3B, PPM1E, ZSWIM3, SLC39A2, TNK1, GNAS, CCR5, PLEKHG3, TFB1M, TLR6, NUPR1, IFRD2, KIF17, PRELID3B, CALR, DAAM2, PAN3, SPTB, GRK6,
IL21, GZMH, LAIR1, VMA22, TMEM144, ENPP6, CYP11A1, NAALADL2, TMBIM6, HMGXB3, LYG1, VSX1, AOC2, ARL9, ADRB2, LIPE, SI, DHRS11, RAB19, MMRN1, CCNO, SSRP1, TTLL3, CRBN, TMC6,
RASSF5, CA14, RFTN1, CABCOCO1, TBL3, FAM149B1, PIK3C2G, STAMBPL1, SMYD4, PLA2G4A, WDR76, HECTD1, DPPA4, TAS2R1, VKORC1, ABHD12, PLEKHA1, HR, DTNA, BIK, NEU1, NAGA, UPP2, ART5, RALGPS2,
DBP, TNFRSF14, AQP4, LAP3, ZNF726, OCRL, SPIDR, BCKDHB, FBP1, RAB27A, ZNF618, IL36R, TECR, WDR41, SPON1, CORO1B, METTL18, SKIC3, KLC2, LMO2, PSKH1, DDI2, CD226, AP1G2, VTN,
ZPLD1, PRRG1, CD320, IL17RB, KDM4C, ZBTB14, MB21D2, DLGAP4, VAX2, ZNF397, C16orf54, FAM217A, PELI2, GPR84, HTR2A, RADIL, FABP12, MAPK6, FERRY3, IRX2, MRPL45, EID3, VSNL1, ARHGAP21, ZNF14,
TMTC3, GSK3B, GNPDA2, GSN, DNASE2, AIMP2, WFDC1, MACROH2A2, ZNG1A, DPM3, TMC7, CELA2A, TLR2, LYZL4, FLT3, TAFA3, ADI1, CCT6B, RPS6KA4, TAX1BP1, SERPINI2, TPGS1, LAT, GPC6, THY1,
TATDN1, DDO, ACTL6B, TPST2, ZNF507, LHFPL6, CD4, PYGL, TMEM37, PDCD11, LTN1, APC, DNAJC5G, SDR16C5, FGFBP1, BCL2L13, COL1A2, DLX5, C11orf87, RPL10, MEF2B, ALDOA, SLC22A12, ASPDH, GOLT1B,
FGG, NME3, FCGR2A, C1orf56, PPEF2, MALT1, ENG, OR1L8, CD96, PLCH2, TMEM140, VN1R4, DPP8, ZCCHC2, NHERF1, GDPD3, OR9A2, TSPAN8, SFRP4, GET3, EFCAB14, PCBD2, LIAS, GPR142, TMEM60,
PRXL2B, NPHP1, GARRE1, ECH1, MGARP, PARP3, ADGRG7, NGDN, OPLAH, NOD1, LINGO4, FGFR4, ENOX2, SOX6, CDCA5, SPRY1, SLC26A6, HOXC8, PRDM4, ZNF750, CCDC66, CTIF, AKAP14, MEFV, PKD1L3,
CREB3L1, COX14, SPATA9, TAGLN2, GTF2I, ZC3HC1, CHRNB1, CLDN8, ACER2, DHRS7C, STAT2, VAMP5, DHCR7, AHSG, STBD1, CD8B, ESAM, BHLHA15, ATP10A, DEPP1, STRC, MRPL18, PTN, ADAD1, SEC16B,
ICAM1, SUN5, CLN6, ADAMTS1, CARMIL2, CCDC198, RRP36, BCAT2, MRPL32, NVL, NDUFV3, DCXR, WDR27, MAPK8, CLK1, FGL2, CRHR1, THOC2, HVCN1, CAPZB, SLAMF9, AGXT, CDX1, HSPBP1, MAK16,
MYOZ1, ELAVL3, ALDH1L2, CEACAM20, BLVRA, ANGEL2, EMCN, C19orf47, SURF6, DCBLD1, ZDHHC4, PGM2, CKAP5, GUSB, PADI6, CACNA1D, HSF5, FHIT, AIG1, SH2D1A, NEUROG1, LOC390937, BTNL2, ABCB4, ALKBH3,
ZNF35, MAP4K4, LYZ, SNX24, COL13A1, EEIG1, MEOX1, STK25, PPP1CB, IL1R2, KIAA0513, AADAT, S100B, WDR72, STON1, PLIN5, USP16, ARMH1, TSPYL4, DTNBP1, SLAIN1, CCR10, IMPA2, NOP53, SEPTIN3,
LOC102723903, NAT8, RDX, EXOC2, CCT7, CYP51A1, CDC14A, NHERF4, TSEN2, MGAT5, MS4A6A, ZNF511, GSTM4, TUBB4A, RFT1, SLC25A32, SH3BP2, NUMA1, MIOX, UNG, STARD5, ZBTB24, CHCHD6, C1S, F3,
CCDC60, CYP27A1, TBC1D31, FMO1, MTMR9, CD5, FANCI, GSTA3, ICAM4, EHHADH, CCNA2, GPR137, EHD1, BTF3L4, GPBAR1, NAPEPLD, HYCC2, GHRL, FCHO2, PXK, NPFFR2, CTSE, MTARC1, ATP6V1D, CCNB2,
CIDEB, RASSF8, REC114, ALOXE3, HSD17B7, JUND, MCM5, SNX11, MYBPC2, CCNA1, MELTF, SLC10A7, RNF170, BTK, P3H1, G6PC2, DNA2, HAUS1, HSF2, RGS1, MRTO4, GRAP2, TRAM1, NAA15, SLC7A2,
KRTDAP, SNAPC3, ACADS, EIF3B, SLC19A2, CMTM3, CIB3, DTX1, NDE1, RASSF9, BRI3BP, SERINC3, HOXC11, PRELP, GGPS1, SLC29A3, CDC42EP5, TXNIP, MORN3, SAV1, SAXO1, TCP1, NKAIN3, ZDHHC13, LAMTOR1,
GARIN5B, FCRL5, LPAR1, PLSCR1, RMDN2, ATXN7, CFAP36, COL14A1, GUCA1B, ALX1, PRCP, TINAGL1, WFDC9, GAS1, RBM47, C1QTNF5, VRK2, GNG11, B3GNT3, VMO1, TMEM100, CIAPIN1, ID3, ESRRG, ATP6V1B1,
ZSCAN22, CRTAP, RNF180, GSDMD, CABP7, KRT71, ZNF790, ATP1B3, DNAJC13, RUFY1, SLC51A, LATS1, ZCCHC4, LIPH, UBL4B, NR1D1, TRIP13, PEX5, FOXO1, RAB13, CSTPP1, SOX5, MPG, TMEM97, CDCP1,
LIPF, BRDT, ZNF569, HOXB13, PLD4, CHPT1, KCNJ1, KLRG1, TM4SF4, CEP41, ASB13, AQR, DIABLO, BGN, BAX, REEP4, EIF4A2, TSFM, RASIP1, PLEKHM1, FGF3, COL27A1, COX7A2, ZNF804B, TMEM72,
ZKSCAN5, SCARA5, SMURF2, ATP1A2, TCEA3, CYP39A1, CDK4, NAPRT, MCTS1, KIF18A, EML6, CMC2, ZNF436, PARP9, MAP7D3, CSNK2B, MVB12B, MCEE, SSPN, LOC101929469, MMP13, PWWP2B, DPPA5, UACA, TRDN,
BTG3, SNX14, BCL9L, PLA2G2C, BBS2, SDS, HEY2, ZNF235, AOAH, VWA5A, SLC31A1, ABCD4, TMEM79, TMTC4, SEC31B, LECT2, GLUD1, NXNL2, RHEBL1, IDNK, NOP9, TMEM50B, POU3F2, POLK, ZNF420,
ACP2, GDF9, ARMH4, SYT13, ATP6V0A1, TPD52L3, RNF224, WASHC5, HDAC10, GLMP, PMP22, CXCR2, SMARCA4, RBM4, ADCY4, CATSPER3, TIPE1, SRGAP3, MCCC2, PELI1, CST9L, CCNE2, OLFML3, ATG3, MUC13,
THRSP, BUB1, IGF2BP3, ICOS, KIF12, PLA2G10, ABCF2, FABP3, SERPINA7, TREX2, PIK3R2, MEX3A, CACNG1, SYNE1, CNBD2, MRPL1, TGFB3, SLC25A45, HAPLN4, OTOP1, RASSF6, ABHD5, P2RY2, CDC50B, TMED4,
TRIM54, GIT2, RBP1, LARP4B, ZNF260, ACSL3, CPN1, CLDN6, RAB12, PHTF2, GNB2, CD302, WDR5B, KCNU1, MAST3, PSCA, BCL2L14, RNPEPL1, FMOD
